Organism: Homo sapiens
Source: miEAA, miRTarBase mature

microRNAs (37):
hsa-miR-30e-5p, hsa-miR-30a-5p, hsa-miR-30d-5p, hsa-miR-198, hsa-miR-30c-5p, hsa-miR-106b-5p, hsa-miR-1178-5p, hsa-miR-30b-5p, hsa-miR-513b-3p, hsa-miR-455-5p, hsa-miR-33b-3p, hsa-miR-519e-3p, hsa-miR-515-3p, hsa-miR-3671, hsa-miR-1270, hsa-miR-4434, hsa-miR-6089, hsa-miR-3185, hsa-miR-346, hsa-miR-1324, hsa-miR-4531, hsa-miR-620, hsa-miR-5703, hsa-miR-520a-5p, hsa-miR-152-3p,
hsa-miR-6866-5p, hsa-miR-548v, hsa-miR-3973, hsa-miR-148b-3p, hsa-miR-7-5p, hsa-miR-93-5p, hsa-miR-4516, hsa-miR-148a-3p, hsa-miR-4697-3p, hsa-miR-525-5p, hsa-miR-1260b, hsa-miR-6507-3p

microRNA set: APLP2
